Organism: Schizosaccharomyces pombe
Source: Gene Ontology annotations
Aspect: biological process
Evidence codes: IMP mutant phenotype

Shown not to apply (1):
- pgr1 (glutathione reductase Pgr1;glutathione-disulfide reductase Pgr1): involved in, IMP PMID:9287302

Further genes annotated to more specific terms (6):
- ctt1 (catalase A)
- trx1 (thioredoxin Trx1)
- bcp1 (thioredoxin peroxidase)
- but1 (thioredoxin family protein But1)
- gpx1 (H2O2 scavenger glutathione peroxidase Gpx1)
- tpx1 (thioredoxin peroxidase Tpx1)

GO term: cellular response to hydrogen peroxide
Any process that results in a change in state or activity of a cell (in terms of movement, secretion, enzyme production, gene expression, etc.) as a result of a hydrogen peroxide (H2O2) stimulus.
Identifier: GO:0070301
Parent terms: is a cellular response to reactive oxygen species; is a response to hydrogen peroxide
Child terms with annotated genes: cellular detoxification of hydrogen peroxide (6)
